# aldosterone

Organism: Homo sapiens
Source: Harmonizome dataset GeneRIF Biological Term Annotations
Set type: biological term
Association: gene-biological term associations from literature-supported statements describing functions of genes
Measurement: association by literature curation

A pregnane-based steroidal hormone produced by the outer-section (zona glomerulosa) of the adrenal cortex in the adrenal gland, and acts on the distal tubules and collecting ducts of the kidney to cause the conservation of sodium, secretion of potassium, increased water retention, and increased blood pressure. The overall effect of aldosterone is to increase reabsorption of ions and water in the kidney. (Chemical Entities of Biological Interest Ontology, CHEBI_27584)

Genes (94):
- CCR7 (C-C motif chemokine receptor 7)
- ALOX12 (arachidonate 12-lipoxygenase, 12S type)
- NR3C1 (nuclear receptor subfamily 3 group C member 1)
- EGFR (epidermal growth factor receptor)
- C1QTNF1 (C1q and TNF related 1)
- GPER1 (G protein-coupled estrogen receptor 1)
- SGK1 (serum/glucocorticoid regulated kinase 1)
- HSD3B1 (hydroxy-delta-5-steroid dehydrogenase, 3 beta- and steroid delta-isomerase 1)
- RGS2 (regulator of G protein signaling 2)
- WNT4 (Wnt family member 4)
- MC2R (melanocortin 2 receptor)
- CAMK1 (calcium/calmodulin dependent protein kinase I)
- KCNK2 (potassium two pore domain channel subfamily K member 2)
- CYP11B1 (cytochrome P450 family 11 subfamily B member 1)
- NPPB (natriuretic peptide B)
- MTOR (mechanistic target of rapamycin kinase)
- LGALS3 (galectin 3)
- PGF (placental growth factor)
- LHB (luteinizing hormone subunit beta)
- ATP2B3 (ATPase plasma membrane Ca2+ transporting 3)
- ASCL4 (achaete-scute family bHLH transcription factor 4)
- DKK3 (dickkopf Wnt signaling pathway inhibitor 3)
- UGT2B7 (UDP glucuronosyltransferase family 2 member B7)
- ADCY10 (adenylate cyclase 10)
- SCNN1A (sodium channel epithelial 1 subunit alpha)
- IGF1 (insulin like growth factor 1)
- HSD11B2 (hydroxysteroid 11-beta dehydrogenase 2)
- AGT (angiotensinogen)
- HSD11B1 (hydroxysteroid 11-beta dehydrogenase 1)
- ATP1A1 (ATPase Na+/K+ transporting subunit alpha 1)
- ACE (angiotensin I converting enzyme)
- NR5A1 (nuclear receptor subfamily 5 group A member 1)
- CGA (glycoprotein hormones, alpha polypeptide)
- TRPM7 (transient receptor potential cation channel subfamily M member 7)
- CREB1 (cAMP responsive element binding protein 1)
- PRSS8 (serine protease 8)
- HSD3B2 (hydroxy-delta-5-steroid dehydrogenase, 3 beta- and steroid delta-isomerase 2)
- EDNRB (endothelin receptor type B)
- MAPK3 (mitogen-activated protein kinase 3)
- SERPINE1 (serpin family E member 1)
- PLD2 (phospholipase D2)
- AKT1 (AKT serine/threonine kinase 1)
- KCNK9 (potassium two pore domain channel subfamily K member 9)
- KCNJ5 (potassium inwardly rectifying channel subfamily J member 5)
- SLC26A2 (solute carrier family 26 member 2)
- PIK3CA (phosphatidylinositol-4,5-bisphosphate 3-kinase catalytic subunit alpha)
- NR3C2 (nuclear receptor subfamily 3 group C member 2)
- MIR21 (microRNA 21)
- GNRHR (gonadotropin releasing hormone receptor)
- KLK1 (kallikrein 1)
- SLC9A3 (solute carrier family 9 member A3)
- SLC12A3 (solute carrier family 12 member 3)
- TNF (tumor necrosis factor)
- VSNL1 (visinin like 1)
- PER1 (period circadian regulator 1)
- PCP4 (Purkinje cell protein 4)
- PRKCE (protein kinase C epsilon)
- ELN (elastin)
- PRKD1 (protein kinase D1)
- SLC26A4 (solute carrier family 26 member 4)
- PPP3CA (protein phosphatase 3 catalytic subunit alpha)
- GH1 (growth hormone 1)
- CCN2 (cellular communication network factor 2)
- PLD1 (phospholipase D1)
- SLC12A2 (solute carrier family 12 member 2)
- AGTR2 (angiotensin II receptor type 2)
- DRD4 (dopamine receptor D4)
- CXCR4 (C-X-C motif chemokine receptor 4)
- IGF1R (insulin like growth factor 1 receptor)
- NPPA (natriuretic peptide A)
- KL (klotho)
- MDM2 (MDM2 proto-oncogene)
- IL6 (interleukin 6)
- ABCB1 (ATP binding cassette subfamily B member 1)
- IGFBP3 (insulin like growth factor binding protein 3)
- CYP21A2 (cytochrome P450 family 21 subfamily A member 2)
- AGTR1 (angiotensin II receptor type 1)
- BMP6 (bone morphogenetic protein 6)
- KCNK3 (potassium two pore domain channel subfamily K member 3)
- CDKN1A (cyclin dependent kinase inhibitor 1A)
- PRKCA (protein kinase C alpha)
- REN (renin)
- UTS2R (urotensin 2 receptor)
- AQP2 (aquaporin 2)
- SELL (selectin L)
- ADD1 (adducin 1)
- MAPK1 (mitogen-activated protein kinase 1)
- CYP11A1 (cytochrome P450 family 11 subfamily A member 1)
- LHCGR (luteinizing hormone/choriogonadotropin receptor)
- ATP6AP2 (ATPase H+ transporting accessory protein 2)
- GPLD1 (glycosylphosphatidylinositol specific phospholipase D1)
- CRIPTO (cripto, EGF-CFC family member)
- NEWENTRY
- CYP11B2 (cytochrome P450 family 11 subfamily B member 2)
